Set: PMC9305137-PATH-256-297-s005.xlsx-CIC Associated DE Genes IDH1-W-Unnamed 1 CIC
Species: Homo sapiens
Database: Enrichr library Rummagene transcription factors
Study: PMC9305137
Set type: gene sets mined from supplementary tables of open-access papers
Resource: https://rummagene.com/

Genes (1499):
PAWR, KLRC4, KCNIP4, RASA4B, SPATA20, C1QTNF1, SLC39A8, ACO1, LPCAT2, ARL9, SYT11, H2AC21, ST8SIA1, ZNF362, NHSL3, MEIS3, CD33, MREG, PCBP3, CDK2AP2, ZP3, LETMD1, AIMP2, NEK3, PDE4D,
PRSS1, LRP3, ZNF516, BMP8A, G6PD, AMZ1, CAPN12, CBX6, GUCD1, SETBP1, SVEP1, SOX4, AP2A1, CSNK1E, WDSUB1, PTAR1, NAT2, SAPCD2, ANK3, GPD1L, RTN1, EFS, HMGXB4, ADAM19, TOX2,
NOSIP, CDC45, GPR3, EGF, GPR39, GABBR1, PPFIBP2, ADGRA2, BRSK1, SLC25A17, ZDBF2, TUBGCP6, GGT5, SLC26A2, PCDHB9, DLGAP1, JAM3, NFE2L2, PLEKHH1, TMEM25, LAG3, ZG16B, MYO7B, TSPAN12, MRGPRF,
TRIM66, SLC6A15, SP6, FOXS1, KRT33A, HPCAL1, PDE4DIP, MAP3K5, KIF17, HEYL, SYNC, HTRA1, IL1RAPL2, PSG3, LPGAT1, CASD1, CASK, ITPRID2, RPS19BP1, GABARAPL3, DNAJC12, CHRNB1, LUZP2, GRIK1, CNKSR2,
GJA3, ATP6V0A4, PEX11G, EP300, CHST1, MAGEA2, AGPAT3, OASL, MMD, SLC47A1, IQSEC1, SPP1, PSCA, PEA15, CUBN, KCNE4, ARPP21, CHEK2, SIGLEC6, NPTXR, LIMCH1, PRSS3P2, SLC27A5, CEACAM5, UNC5C,
FAT4, DLG3, KLHL35, CACNA1C, YKT6, ETV1, TNFRSF1B, ARGLU1, NLRP14, ITGAD, PRDM16, NAA38, ZBTB46, TMEFF2, ZNF726, IL27RA, TSPAN9, ADGRL1, SPATA6, USP51, PSD4, ETHE1, TAF7, DENND4C, CDH4,
EEF1A2, SLC2A10, FAS, NES, ASS1, USP37, OSBPL5, NALCN, TBCB, RNF152, RABGAP1, CEACAM7, SYT16, MEX3A, TNNT1, FRMD3, PRKG1, SLC71A2, SEMA4F, GRIK5, CTSZ, NID1, THOC5, XKR8, BTBD3,
CLPTM1, TFCP2, VLDLR, SHROOM3, CNIH2, NFIL3, MEST, SP4, FAM181B, FGFR3, COLGALT2, MYO18B, KDM5B, EID2, TMEM38B, EPHX3, SLC18B1, CRYBG2, KCNH7, GSR, GRAP, SNCA, HS3ST3A1, EDNRB, RHBDD2,
GAD1, TBPL1, COL24A1, ALDH1A2, CAND2, AIF1L, KIF21B, SPEG, ZNF790, VPS13A, PPP1R26, OR2L13, SLFN12L, PKDREJ, ADAMTSL5, PIBF1, UBE2L3, CXCR5, PNPLA3, ARHGAP45, ZDHHC24, SAMSN1, ARHGAP27, TMEM184B, PEX26,
PLEKHF2, IKZF3, MEGF6, ICA1, BACE1, ACP7, XRCC1, RETREG1, ADORA1, LAMA4, PIGM, CIC, SLC35D2, PODN, SFR1, IGSF8, RAB27B, GPX7, PRDM6, PTP4A3, PSG1, SLC1A1, MORC3, PALLD, IMPDH1,
DGAT2, CD82, DMKN, CTNNA2, SLC25A2, SAMD15, NDUFV3, LRMDA, UBE2E3, TXNRD2, ANKRD44, MIEF1, ATP2C1, CYRIA, NPC1, HSCB, LONRF2, PHF14, PALM, NDUFA6, DIS3, SALL2, KIRREL3, AKR1C1, PRKAG2,
NSUN6, ZFP3, SLC27A2, TXK, PAIP2B, PNMA8A, MYH10, ARHGAP24, RDH13, KCND1, DNMT3A, KLC3, TP53I11, ANKRD42, PRKCG, ISCA1, COG5, PCDHB12, PCDHB8, OCIAD2, RNF144A, CLN5, AFAP1L2, SFMBT2, ESAM,
ENPP4, GABRE, GNG11, UBE2H, EMILIN1, ADAMTS5, SPIN1, KCNG1, GTPBP1, SLC22A23, STRIP2, PFKFB2, ZNF483, SQOR, CARS2, CXCL16, CYTH3, SECISBP2, TUBA1A, UNC5B, PGAP1, MYD88, CDC14C, KLF13, RAB3B,
ASB9, LZTR1, GSPT2, HIC1, TEX30, CCDC148, CD34, CDC14B, RTL1, NPTX1, GDF7, SPRY3, CPT1C, NFATC1, MRAS, AKR1B10, PRR14L, MAP3K7CL, PELI2, DOCK10, ZC4H2, AKR1C4, RPE65, TOP3B, GOLGA7B,
TRERF1, SALL4, MARK4, STAT6, PALD1, L3MBTL2, SHROOM1, STING1, ZBTB18, MAN1A1, ZSCAN18, CDH5, JPH2, RGS7, RHBDD3, AMPH, ALDH2, SPRY1, ZNF704, AP1AR, SYNGR3, CRLF1, CCDC93, ILDR2, MAP1A,
TMEM71, CYP24A1, MTCL2, TJP2, NDRG4, SPINT4, IRF2BP1, INPP4B, HNF4G, HNRNPA1L3, ARHGAP44, PEG10, CACNG6, CFAP263, MAPRE3, ANKEF1, CAAP1, TRPM3, ANKRD29, HSPB8, BGN, FAM219A, GALC, PPP1R1C, CYP26B1,
PDE1C, SLC22A5, PYGL, MX2, PTGR1, TMEM131L, FLRT2, BEGAIN, INPP5J, ABLIM1, PPM1H, MAGEA4, ZC3H12C, EFEMP1, LNP1, CLCN4, FOXP2, RUNX3, ARHGEF25, GBX2, KRT79, ERCC6L2, SHC4, LHPP, ADGRA3,
COMMD6, ZNF853, KCNIP1, EXT2, UNC13A, PCDHB13, ANXA3, MPLKIP, WNT5A, H3C15, LFNG, BACH1, NUDT2, H3C14, MAGEA3, NR5A2, PDLIM2, RAMP2, CD200, TNFRSF25, CEP41, MARVELD2, POLR2F, WNT3, ZNF880,
ZNF716, ENPP1, HNMT, FZD9, COBLL1, SEL1L3, COL5A3, GEM, EFNA5, ADAM12, ACP2, MROH6, XYLT1, UBE2L5, ARMC10, IDNK, FBXO7, A4GALT, STIM2, PPP2R2B, BMP8B, CPEB1, ELOVL3, DRC11, NRCAM,
BCL7A, CLYBL, MCAT, CD9, LIFR, SH3GL3, JAG2, NKX3-2, CPN1, ADAMTS7, KREMEN1, ZDHHC15, DBNDD1, MKX, SLC11A2, CDK18, HNRNPUL1, ZNF385B, DGKI, FBXO30, TREH, FCGRT, HSH2D, ABCA3, SLC16A14,
PSG6, FAM89A, CYTH2, ADARB1, CDH8, FAM169A, RAB11FIP1, DNAAF11, EGFL7, RASEF, VWDE, PCDHB7, EN1, SLITRK5, HENMT1, LRATD1, CSMD2, PATL2, SCRN1, HNRNPA1L2, RCAN3, SMDT1, MAGEA11, WDFY2, CHDH,
HTRA3, LSP1, KCNK1, TFEC, ARMC3, XPNPEP3, SH3GL2, PRKAR2B, SAE1, SHANK3, PURB, NXNL2, MIGA2, ATF2, LY96, PISD, CKS2, PPM1F, TMEM54, MID2, ZNF496, ECT2L, ITGA6, RBFOX2, TRPV4,
APBA2, HSF2, SGCB, WNK4, COLEC10, MMP16, ZFP69, DUSP10, ANKRD55, NIPAL2, COXFA4, EID2B, CRISPLD2, DOCK6, PAXIP1, IFTAP, KCTD15, PRSS27, KCTD20, PPP1R17, DLL3, DNAJC15, MGST1, UPP2, AP1B1,
MGARP, FOXE1, NDP, PCDHB10, KIAA1614, ADAMTS10, INTS15, AP5B1, TYRP1, INTS6, SUGCT, GATM, ZNF732, MRPS33, MMP14, SNTG1, SLC22A17, MTMR3, VILL, WDPCP, FRMD6, CCL2, FBXO44, LEMD1, GCNT1,
PIR, CDC37L1, TOX, SYPL2, AKR1C2, CREG1, SP140L, CAMK2B, TLX2, CSPG4, ANXA10, RFX3, NAB1, FBXL3, CCDC120, TSPAN14, MDFIC, PHF5A, PREX1, PID1, RNF185, TBC1D8, GPR180, IFT27, DZANK1,
GNGT1, XKR9, GRIN2D, S1PR1, NDUFA5, B4GALNT4, CWC22, CASTOR3P, ALG11, CYB5R2, RBMS3, KLRD1, PCDH1, MARK1, CNTLN, WIPF3, PCDHB16, WFDC10B, SLC45A4, EIF3D, METAP1D, MAGEA10, LIN28A, ALDH5A1, EHD3,
SPTBN2, PPP2R5B, AGTPBP1, FCHSD1, ABCG2, FOXO6, LMF1, ZSWIM5, CBX2, SLFN12, PTPRB, LRRC8B, SLC39A4, TMEM145, USP2, NXN, TOB2, RGL3, PMP22, ARHGAP6, BCL2L13, RTN4RL2, PSG7, HHIP, FCHO1,
SPOCK3, SDC3, MAGEE1, RTN2, PHKA1, FHDC1, TRNP1, PAG1, RNASEL, PCDHB14, ETV5, MATN3, ZIK1, HIRA, CACNG8, CCDC152, PHTF2, CD226, KLRC4-KLRK1, KRT16, GPRIN3, SASH1, BCAN, SCNN1A, RRP7BP,
DST, ADAM23, SMPDL3A, WNT9A, CCT6A, RBM26, HSPBP1, SEMA4D, ZFPM2, DNAAF9, GARRE1, MAML3, ADAMTS3, TANK, LAMA3, SIRAL2, KLF15, SEMA3A, DDB2, AFDN, TUFT1, SOX11, IKBKB, MKLN1, SELENOO,
FREM2, GATA3, PTPRN2, LENG9, ADGRL2, NINJ1, VSTM2L, GYS1, CDKN1C, PCDHB2, QPRT, EBF2, DCHS1, KCTD12, CHN1, MYH7B, ALDH1A3, AKR1B1, PDZD4, BACE2, VEGFD, SPATC1L, NTM, PPARG, HSD17B11,
PDLIM3, CEP152, PRSS3, RHOB, CRKL, MAFF, SLC7A10, MUC6, FRMD5, NAT1, NLRP10, ZNF804A, AKR1C3, DDX17, CCDC190, ZNF429, NPTX2, BTC, MGMT, GFRA1, AK3, CDK14, MAGEA1, WFDC13, GAREM2,
GREB1, CHST15, PSAT1, ERC2, LRRC7, SLC29A4, TOPORS, HNRNPA1, KIAA1217, SYTL4, SBDS, CCL20, OSBP2, ST13P4, MFAP2, FBXL18, OR5V1, INSYN1, CNMD, TENM4, SELENOP, IL17D, DYNC1I1, TNS4, FAM241B,
TBC1D4, STK32B, ODAD2, CYYR1, MAGEA9, QRFPR, EPOP, TLR4, SCN5A, TPTEP2-CSNK1E, PTPN4, LMNTD1, CEACAM1, H1-3, CXADR, LZTS3, SLC28A3, TTC38, KCTD21, AKR1B15, FBLN5, ZSWIM4, SIX3, RASL11B, FOCAD,
FER1L6, PDE4A, SNX9, SERINC2, AOAH, RRP7A, BRD10, CPT1A, IARS1, MLYCD, SYCP2L, SAMM50, ADAP1, ETNK2, FANCC, PACSIN2, EPS8, CYP27A1, TRABD, TREX2, CYTL1, PSG8, MARCKSL1, TUT7, ARHGEF33,
FIBIN, HAUS6, TMEM108, NUP62CL, GDF6, HIC2, PMEPA1, GALNT14, RTL6, DRG1, PAPPA2, APTX, GTSE1, CADPS2, GGCT, PPM1N, PABIR2, LGMN, ORMDL1, PSIP1, MZT1, GFOD1, TMEM178B, KCNQ3, MAP2,
CEMIP, RBPMS2, CCDC40, TNIP3, ZNF579, VIT, MPP2, AGAP2, ACYP1, CBX4, GCNT2, ZIC2, METTL2A, AGRN, ATP8B2, PDGFRA, PHF10, KCTD8, MAGEA8, RORA, GNAQ, ACTN2, MYT1L, DMC1, ZBTB32,
SLFN5, PKP3, CASTOR2, TMTC1, NCKAP5, RAB3IL1, TRO, RIOK3, SLC14A2, SARDH, ANP32B, ZNF169, SNPH, SPOPL, NOTUM, MMP15, SSC4D, IL2RG, KCTD14, BRSK2, SPA17, ZNF536, IRAK3, VCAN, KLRK1,
AKT3, ITGB8, EMP1, PMFBP1, SPATA6L, COA5, TBC1D2, SULF1, MT2A, RHBDF1, IDH1, PI4KA, RICTOR, RGS17, KLF12, ZDHHC17, STAG3, HOMER2, SSH3, HEPHL1, ATP2B3, SLC26A7, F2, TMEM147, ZNF354C,
AMOT, BATF3, ATP6V1E1, IGSF3, MYO16, COQ4, CCNB3, NDST3, ST8SIA4, FYB1, IFT46, FAM110D, MAGEC2, ACVR1, IL1B, TLE1, EPB41L4B, TENM3, MAGEA12, ADGRG1, INSR, ZDHHC1, CHMP4C, OPN5, RAB31,
SH3RF3, SLC7A11, RASSF3, CCDC171, NFATC4, TINAGL1, TFAP2B, TNFRSF21, CDCP1, NMRK1, ZDHHC21, MT1X, ZNF260, CD274, TUB, ABRACL, NECTIN2, CTHRC1, GSTM2, RCAN1, SAXO1, PRKAA2, TYR, RSPO2, CTRB2,
TRIM62, FANCF, URI1, HNF1B, IL1A, RGCC, DUSP23, FAM3C, GYPC, DESI1, MDGA1, UST, ENDOD1, CARNMT1, ETV4, ANXA1, WTIP, ACO2, TRIOBP, STN1, MEOX1, CRYGS, TNS3, IGSF10, PIP4K2A,
NAAA, OBSCN, TNK1, WDR17, DENND3, INTS6L, ZSCAN22, PEX11A, SDHAF1, CSF1, NLRP1, LIN28B, NCBP1, DNAAF1, THBD, PCDHB15, HMX2, ATP1A3, CEACAM21, RXRA, AQP1, INHBB, ST13P5, TRIM38, ZC3H12B,
CORO2A, SEPTIN5, CAV1, GRAMD4, SHPRH, NIBAN2, GSTM4, SMO, LNPK, RTL9, MAF, TGDS, ARHGAP29, DBNL, BST1, RCN3, IL36R, LUM, GALNT16, NDFIP2, SP140, WASL, PRLR, TPBGL, ANKS1B,
REPS1, TCF7L1, ENOX1, UQCR10, GIPC3, CA1, CENPM, COLQ, SLAIN1, LRFN3, PSD3, ARRDC4, FAHD2B, TRPC3, SYT9, CTTNBP2, ATF1, TRAM1L1, WFDC10A, MX1, JAK3, RBP7, ITGA11, IGSF9B, PTPRZ1,
NLRC5, GSDMC, CEACAM6, TLCD2, LGI4, CBLB, MCAM, ST13, CAV2, NQO1, TXN2, TBXAS1, CPPED1, PSG9, ZC3H7B, APOL2, AUH, CADM4, PPFIA2, KITLG, TRMT2A, CACNG7, LRP1B, PCSK9, MAGEA6,
CRIP2, CTRB1, ACSS3, SV2A, RFK, MELK, TLR5, ACTB, OR2W3, CDH11, ESYT3, PRAG1, ELOVL5, F2RL1, TOM1, BHLHE41, IPCEF1, IPPK, DAB2IP, ZFR2, A1BG, THRB, SEMA5A, IGFBP3, GMPR,
KAZN, ZNF117, ADAMTS14, PIK3AP1, ST6GAL2, CENPQ, NFIA, SPTLC1, PACSIN3, PSTK, NXPH2, RNF130, STC2, CHCHD5, H2BC26, GLUL, CASP12, RTN4R, PTPRQ, PRKCD, ALDH3A2, LSM4, BAZ1B, NT5DC1, BSN,
RRAGD, IRF3, PITX1, GABRB1, MAGEH1, BCL2, DEDD2, MEIS3P2, PITX2, KLHL4, SHANK1, CD93, LRRC2, SLAMF7, TUBB2B, GUSB, OR2B6, NOX4, CDON, KLF5, HID1, ZNF518B, ATP13A2, EYA1, YBX3,
CIB2, DDT, HNRNPA3, MBP, ZFP28, APOL1, C1QTNF2, IMMP2L, NPPB, NDRG1, EPB41L2, XIRP2, SMARCB1, TRMU, ZNF595, ZNF641, VPS36, IQUB, NLRX1, DOK1, COL1A1, KIF24, PPIL2, INTS10, LENG1,
NAMPT, NR0B1, ADGRF1, MFF, PGM2L1, GPR156, PTPRE, TMEM59L, EXD2, NR2F1, PPP1R13B, ARFGAP3, FGF13, MPP7, RASA4, UFD1, STK32A, PCDH9, METTL2B, TBC1D22A, MYPN, PRUNE2, DSP, GPC6, GPR157,
DOCK11, H3C13, HOXB2, DDTL, MAGEA9B, YBX2, TEAD2, M1AP, HEMK2, TSPO, UNC13C, DZIP1, FSTL3, MYH15, DBH, ACE, SMIM11, LGR5, HIVEP2, TGFB2, DENND1A, DUSP9, IRGQ, TPP2, LDB2,
SYT7, SPOCK2, ELOVL6, AGPAT2, EPS8L2, ALS2CL, PDP1, PIK3C2B, SUPT5H, B3GNT3, PROSER2, CEP78, TBX20, CA3, HYAL2, ISOC2, KDM4C, EML2, DOK5, SLC25A34, FAM110B, GABARAPL1, ZNF541, GPC2, RBX1,
VSIG10L, ZBED4, TNFRSF13C, SRPX2, FUCA1, LMNTD2, MEIS3P1, SORBS2, FSTL1, TDRD3, MAP6, PLAT, NIPAL1, CA13, RANBP1, ELF1, DQX1, KYNU, SLC29A3, LBH, IL31RA, ARG2, INAVA, RSAD2, LHX1,
SMPD1, CYTH4, TCEAL7, LDB3, GGA1, HPGD, KDM8, SLC7A2, NOL8, ERBB2, YWHAH, TFB1M, METTL21A, CUL9, TSNAXIP1, STAT5A, ZFP82, COLEC12, CYB5R4, BRD1, MAPK10, S1PR5, KANSL1L, CKAP2, PPARGC1A,
ERO1B, IGF1, FBXO16, SUGT1, SLC26A4, DEPDC5, ZNF90, FHOD3, CELF2, H6PD, DNAJC6, TAB1, CERK, LOXL3, DIP2C, CISH, SLC47A2, DISC1, RELN, ST8SIA2, PTPRK, MC5R, APBB1IP, SH3TC1, BLVRA,
DUSP7, NECTIN1, TNS1, CYCS, CRYM, ZNF708, PPM1L, TOMM40L, VOPP1, EVC2, NUP50, GRM1, ASPH, BTG1, PHLDB3, FIZ1, GPC5, ZNF582, HEY1, TRIM36, TBC1D16, CRISPLD1, SCO2, MVB12B, OR2B2,
PROX2, PLPPR5, IFI44L, GPLD1, POPDC3, EIF3L, SERPINE3, RSRP1, SHISAL1, CFAP70, NKX2-5, NIF3L1, DOP1A, FHIT, NACAD, PMM1, ABI3BP, DPYSL4, ISM1, PCBP4, CBX8, MAGEA2B, NKX6-1, CARD10, CMPK2,
GOLM2, TRPM2, SLC37A2, ALPL, CARD19, SCAMP5, LAMC3, HSD11B2, SLC4A11, NHSL1, ANGPT1, XRCC6, CD109, ADGRB3, MYCBP2, CTNNA3, INPP1, STX7, ESYT2, NCAPH2, KISS1, SLC4A3, RNF180, BORA, OTUB2,
FAM184A, PARP11, ZBTB45, DACT1, NOSTRIN, DNAJC10, ALDH1L2, NOL12, GDPD5, C2CD4C, LZTS1, CNTN6, DIAPH3, ADORA2B, ASCC2, ZNF185, TUSC1, NIPSNAP2, RNASEH2B, NHERF1, HAPLN3, PRSS2, ADCY9, ABCB11, DAAM1,
SPINT1, GRAMD1B, SARM1, PLEKHG5, SPEF2, HPS4, ZNF728, PRPSAP2, ATRNL1, RFLNB, ARHGAP20, TARBP1, WNT16, GRAPL, CYB5R3, FAHD2A, PTPRS, ZNF718, PSG4, ZNF490, KLRC2, SEMA3F, FBLN2, PCDHB11
